intestinal lipid absorption (GO:0098856)
Mus musculus, miEAA, GO Annotations indirect mature

microRNAs (5):
- mmu-miR-124-3p
- mmu-miR-149-5p
- mmu-miR-17-5p
- mmu-miR-24-3p
- mmu-miR-340-5p
